Organism: Homo sapiens
Source: Human Phenotype Ontology gene annotations

Genes with this phenotype in their diseases (4):
- TREM2 (triggering receptor expressed on myeloid cells 2): polycystic lipomembranous osteodysplasia with sclerosing leukoencephalopathy 2 (OMIM:618193, 4/6)
- BORCS8 (BLOC-1 related complex subunit 8): neurodegeneration, infantile-onset, with optic atrophy and brain abnormalities (OMIM:620987, 5/5)
- CLN8 (CLN8 transmembrane ER and ERGIC protein): Northern epilepsy (ORPHA:1947, occasional)
- FTL (ferritin light chain): Neuroferritinopathy (ORPHA:157846, frequent)

Phenotype: T2 hypointense thalamus
A darker than expected T2 signal on magnetic resonance imaging (MRI) of the thalamus. This term refers to a diffuse hypointensity affecting the entire thalamus.
Identifier: HP:0012690
Parent terms: is a Abnormal thalamic MRI signal intensity
